# negative regulation of synaptic plasticity

Organism: Sus scrofa
Source: Gene Ontology annotations
Aspect: biological process
Evidence codes: IEA electronic annotation

A process that decreases synaptic plasticity, the ability of synapses to change as circumstances require. They may alter function, such as increasing or decreasing their sensitivity, or they may increase or decrease in actual numbers.

Genes annotated directly (2):
- GRID1 (glutamate ionotropic receptor delta type subunit 1): involved in, IEA
- RGS14 (regulator of G protein signaling 14): involved in, IEA

Identifier: GO:0031914
Synonyms: down regulation of synaptic plasticity; down-regulation of synaptic plasticity; downregulation of synaptic plasticity
Parent terms: is a regulation of synaptic plasticity
